Organism: Xenopus tropicalis
Source: Gene Ontology annotations
Aspect: biological process
Evidence codes: IEA electronic annotation

Genes annotated directly (3):
- exoc6 (exocyst complex component 6): acts upstream of or within, IEA
- exoc4 (exocyst complex component 4): acts upstream of or within, IEA
- exoc6b (exocyst complex component 6B): acts upstream of or within, IEA

GO term: obsolete vesicle tethering involved in exocytosis
OBSOLETE. The initial, indirect interaction between a secretory vesicle membrane and a site of exocytosis in the plasma membrane. This interaction is mediated by tethering factors (or complexes), which interact with both membranes. Interaction can occur via direct binding to membrane phospholipids or membrane proteins, or via binding to vesicle coat proteins. This process is distinct from and prior to docking and fusion.
Identifier: GO:0090522
